Organism: Rattus norvegicus
Source: Gene Ontology annotations
Aspect: biological process
Evidence codes: IBA biological aspect of ancestor; IDA direct assay; IEA electronic annotation; ISO sequence orthology; ISS sequence or structural similarity

Genes annotated directly (12):
- Kcnh2 (potassium voltage-gated channel subfamily H member 2): involved in, ISO
- Scn10a (sodium voltage-gated channel alpha subunit 10): involved in, ISS; IBA; IEA; ISO
- Scn11a (sodium voltage-gated channel alpha subunit 11): involved in, IDA PMID:10196578; IBA; IEA; ISO
- Scn1a (sodium voltage-gated channel alpha subunit 1): involved in, ISS; IBA; ISO
- Scn1b (sodium voltage-gated channel beta subunit 1): involved in, ISO
- Scn2b (sodium voltage-gated channel beta subunit 2): involved in, IEA; ISO
- Scn3a (sodium voltage-gated channel alpha subunit 3): involved in, IBA; ISO
- Scn3b (sodium voltage-gated channel beta subunit 3): involved in, IEA; ISO
- Scn5a (sodium voltage-gated channel alpha subunit 5): involved in, ISS; IBA; ISO
- Scn8a (sodium voltage-gated channel alpha subunit 8): involved in, IBA; ISO
- Scn9a (sodium voltage-gated channel alpha subunit 9): involved in, IBA; ISO
- Ywhah (tyrosine 3-monooxygenase/tryptophan 5-monooxygenase activation protein, eta): involved in, ISS; IEA; ISO

Genes annotated directly: involved in, IBA (5):
- Cacna1i (calcium voltage-gated channel subunit alpha1 I)
- Scn2a (sodium voltage-gated channel alpha subunit 2)
- Cacna1h (calcium voltage-gated channel subunit alpha1 H)
- Scn4a (sodium voltage-gated channel alpha subunit 4)
- Cacna1g (calcium voltage-gated channel subunit alpha1 G)

Shown not to apply (1):
- Scn7a (sodium voltage-gated channel alpha subunit 7): involved in, IDA PMID:9001394

Further genes annotated to more specific terms (10):
- Ank3 (ankyrin 3)
- Cacna1c (calcium voltage-gated channel subunit alpha1 C)
- Cacna1d (calcium voltage-gated channel subunit alpha1 D)
- Cacna2d1 (calcium voltage-gated channel auxiliary subunit alpha2delta 1)
- Cacnb2 (calcium voltage-gated channel auxiliary subunit beta 2)
- Camk2d (calcium/calmodulin-dependent protein kinase II delta)
- Hcn4 (hyperpolarization activated cyclic nucleotide-gated potassium channel 4)
- Scn4b (sodium voltage-gated channel beta subunit 4)
- Sptbn4 (spectrin, beta, non-erythrocytic 4)
- Trpm4 (transient receptor potential cation channel, subfamily M, member 4)

GO term: membrane depolarization during action potential
The process in which membrane potential changes in the depolarizing direction from the negative resting potential towards the positive membrane potential that will be the peak of the action potential.
Identifier: GO:0086010
Parent terms: is a membrane depolarization; part of action potential
Child terms with annotated genes: membrane depolarization during cardiac muscle cell action potential (16)
